Transcription factor: LBX2 (ladybird homeobox 2)
Species: Homo sapiens
Database: ChEA3 tissue library, brain
Content: genes co-expressed with the factor in samples of this tissue

Co-expressed genes (300):
C2orf92 OR52N3P AC013268.3 ELK4 TAX1BP1 TAF12 MTND1P32 CYCSP55 TTBK2 EOMES DORIP1 STAT5A SKP2 CCDC150 RSL24D1 SMAP1 PHLDA1 RP11-19G24.2 NUPR2 DNTTIP2 SCART1 PNPLA5 GNPDA2 ZNF723 GPR137C
MCOLN3 SLC5A1 AL138479.3 PATE2 CYSRT1 ANKEF1 SLFN12L PRDX3P1 PLA2G10 RBM44 AC092933.4 EEF1A1P27 OR1J1 ZNF277 RFWD3 GPRASP3P1 TCP10L3 GCSAML CEACAM1 HERC5 TMPRSS4 RP11-456P18.2 AC145141.1 SULT2A1 ZNF493
H2BC18 CTD-2266L18.1 PMCHL2 MUC15 TNNI1 GLB1L3 LINC02898 INSM2 DENND2C RP11-52B19.10 HYKK MOCOS C4BPB LPO ANKUB1 OTUD6A LAMP3 MYO3A C19orf47 SPTLC3 NLRP11 CRLF2 POU2AF1 POTEC ACTR3C
WHAMMP3 OLA1P3 PDE6A DMBX1 TPTE2P2 SMAD9 TRAV1-2 SAXO2 RP11-462B18.1 RP11-124L9.1 OR11A1 CASP16P SPATA2P1 SRPK3 EEF1A1P6 PCDH8P1 EXOC5P1 UGT1A10 TCAF2 RP11-548H18.2 AC016712.1 HNRNPA1P40 FBXO48 A1CF STAG3L2
TOGARAM2 SECISBP2 LDHC APOL4 RPL3L UGT2A1 MCOLN2 DHRSX CARD6 ZNF548 AC009237.8 GGT6 KLRG1 NIBAN3 KCNE4 KCNK6 RP11-455G16.1 C2orf15 GUSBP3 ERCC8 BSND TNFRSF9 FCN1 KLF8 ZNF747
EEF1A1P14 TMEM156 CSF3R RP11-307A17.2 ANXA8 TMEM252 TMEM150B IYD SLC6A14 ANKRD20A11P CWF19L2 PNLIPP1 MANSC1 NPFF CH17-39B16.5 EVI2A KNL1 TPRXL SLFN13 TLR10 ABC7-42418200C9.1 RP11-492C2.1 VWA5B1 PDE7A BNIP3P35
KCTD9 EEF1A1P5 CTC-563A5.4 LAMA4 NPC1L1 NPEPPS CCDC125 ADIPOQ AKNAD1 RP11-467J12.4 LILRA6 CAPZA3 TTC6 RP4-635A23.4 PRR16 PDCD6IPP2 DELEC1 CCAR1 MORN3 TFR2 PHF7 PRPS1L1 NUGGC PCDHB19P RP1-172B20.6
CIROZ INSL6 NSUN6 ZNF286B MAB21L3 CBLB SMIM22 USHBP1 ZNF286A PSMD12 CBFA2T2 MUC20 HNRNPDL RP11-323A7.1 RP11-3B12.4 NECTIN4 SPRR4 RP3-449O17.1 OR7E1P TPH2 NUP58P1 CEACAM8 OR10G6 USP9YP25 AC064853.3
KRTAP6-3 ADGRD2 SPATA31E2P FAM114A2 TMC2 RP11-43F13.1 LAX1 SLC19A3 KRTAP5-11 ASPA ZNF665 ATP10B GSTO2 GADL1 CD84 TMSB15A TUBBP2 EEF1A1P8 ZNF675 CTD-2521M24.4 PRSS8 MARCKSL1P2 HELB AMD1P4 ATP8B3
CATIP XDH CABP4 RP11-175B9.2 ASMT FGD6 SETP3 ZNF233 MARVELD3 GGA1 IL17RC CFLAR REXO1L1P HAMP RP11-646I6.3 PRSS27 FOXL2NB DISP3 HMGB1P8 ELOVL6 NPAP1P2 POLR3A LRRC74B POU2F3 ARHGAP15
ZNF669 IKZF3 ASNSP6 FAM110D FITM2 ARHGAP11B XKR9 MDH1B MKRN9P ODR4 DUXAP9 FASTKD1 PTGES3L NCKAP1L LDHAL6CP KLHL33 SRD5A1 ALPK1 VEZT ASB4 CARD8 TRA2A ZNF774 PAM16 RPS3AP24
DHX29 PTBP2 DOCK8-AS1 AC008074.1 FAM221A TMEM105 UGT1A7 GOLGA6L22 SHPRH MTCO1P25 RP11-375N9.2 SLC25A31 RP11-382D8.5 NKPD1 G6PC1 FAAP24 FBXO15 ABO RP11-578F21.1 TFAP2C RP11-613M10.8 ABCA6 CCDC81 MEP1A TMX3
